GO term: synaptic membrane adhesion
Species: Homo sapiens
Database: Gene Ontology annotations
Description: The attachment of presynaptic membrane to postsynaptic membrane via adhesion molecules that are at least partially embedded in the plasma membrane.
Identifier: GO:0099560
Synonyms: synapse adhesion between pre- and post-synapse
Parent terms: is a cell-cell adhesion; part of synapse organization
Aspect: biological process
Evidence codes: IBA biological aspect of ancestor; IDA direct assay; IEA electronic annotation; IGI genetic interaction; IMP mutant phenotype; ISS sequence or structural similarity

Genes annotated directly (10):
- PTPRS (protein tyrosine phosphatase receptor type S): involved in, IDA (occurs in hippocampal formation) PMID:23345436; IMP (occurs in hippocampal formation) PMID:23345436; IBA; IEA
- NTNG1 (netrin G1): involved in, IGI with LRRC4C PMID:23986473; IBA; IEA
- PTPRF (protein tyrosine phosphatase receptor type F): involved in, IDA (occurs in hippocampal formation) PMID:26321637; IMP (occurs in hippocampal formation) PMID:26321637; IBA; IEA
- SLITRK2 (SLIT and NTRK like family member 2): involved in, IDA (occurs in hippocampal formation) PMID:23345436; IMP (occurs in hippocampal formation) PMID:23345436
- IL1RAPL1 (interleukin 1 receptor accessory protein like 1): involved in, ISS (occurs in cerebral cortex neuron)
- SLITRK3 (SLIT and NTRK like family member 3): involved in, IDA (occurs in hippocampal formation) PMID:23345436; IMP (occurs in hippocampal formation) PMID:23345436
- PTPRD (protein tyrosine phosphatase receptor type D): involved in, IDA (occurs in hippocampal formation) PMID:23345436; IMP (occurs in hippocampal formation) PMID:23345436; ISS (occurs in cerebral cortex neuron); IBA; 1 more
- SLITRK5 (SLIT and NTRK like family member 5): involved in, IDA (occurs in hippocampal formation) PMID:23345436; IMP (occurs in hippocampal formation) PMID:23345436
- SLITRK1 (SLIT and NTRK like family member 1): involved in, IDA (occurs in hippocampal formation) PMID:23345436; IMP (occurs in hippocampal formation) PMID:23345436
- LRRC4C (leucine rich repeat containing 4C): involved in, IGI with NTNG1 PMID:23986473; IBA; IEA

Genes annotated directly: involved in, IEA (9):
- SPARCL1 (SPARC like 1)
- CADM1 (cell adhesion molecule 1)
- ITGA3 (integrin subunit alpha 3)
- FLRT3 (fibronectin leucine rich transmembrane protein 3)
- EFNA5 (ephrin A5)
- PCDH17 (protocadherin 17)
- LRFN3 (leucine rich repeat and fibronectin type III domain containing 3)
- ELFN2 (extracellular leucine rich repeat and fibronectin type III domain containing 2)
- IL1RAP (interleukin 1 receptor accessory protein)

Genes annotated directly: involved in, IBA; IEA (9):
TENM4, CDH10, LRRC4B, LRFN5, LRRC4, GPC4, NTNG2, CDH6, LRFN4

Genes annotated directly: involved in, IBA (4):
- CDH9 (cadherin 9)
- TENM3 (teneurin transmembrane protein 3)
- TENM1 (teneurin transmembrane protein 1)
- TENM2 (teneurin transmembrane protein 2)
